Organism: Drosophila melanogaster
Source: Gene Ontology annotations
Aspect: biological process
Evidence codes: IEA electronic annotation

Genes annotated directly (2):
- cac (cacophony): involved in, IEA
- Ca-alpha1D (Ca[2+]-channel protein alpha[[1]] subunit D): involved in, IEA

Further genes annotated to more specific terms (81):
brv1 brv2 brv3 Calx Cam CarT Cds Cerk CG11426 Cib2 cry DCTN2-p50 Dscam1 Fic Fkbp59 Fmr1 Galphaq Gbeta76C Ggamma30A Gprk1 Gr28b Gycalpha99B hmw iav inaC
inaD inaE Inx2 Inx3 Inx5 Inx6 Inx7 laza nan Ncc69 ninaB ninaC ninaD ninaE nompC norpA ogre pain Piezo pinta PIP5K59B Pis Pkd2 Pld porin
ppk ppk19 ppk26 Pzl Rab6 rdgA rdgB rdgC Rh2 Rh3 Rh4 Rh5 Rh6 Rh7 rpk rtp santa-maria Sh shakB stj stmA stops subdued Tmc Tmem63
trp TrpA1 Trpgamma trpl wwk zpg

GO term: detection of abiotic stimulus
The series of events in which an (non-living) abiotic stimulus is received by a cell and converted into a molecular signal.
Identifier: GO:0009582
Parent terms: is a response to abiotic stimulus; is a detection of stimulus
Child terms with annotated genes: detection of light stimulus (59); detection of temperature stimulus (12); detection of mechanical stimulus (18); detection of humidity (1)
